Transcription factor: irx-1 (Putative iroquois-class homeodomain protein irx-1)
Species: Caenorhabditis elegans
Database: TFLink, small- and large-scale evidence

Targets (295):
abcf-2, acin-1, acl-1, aco-2, agt-2, ahsa-1, akap-17A, algn-14, ant-1.1, apb-1, ari-1.4, asb-2, atad-3, atp-5, bag-1, cap-2, cav-2, cbp-1, cct-1, cct-8, ccz-1, cdc-48.1, cdc-6, cdc-73, cdk-5,
cdk-7, cdk-9, ced-5, ced-9, cee-1, ceh-38, cept-2, cest-5.1, clu-1, cnk-1, coa-3, cogc-4, col-71, copz-1, cox-5A, cox-6A, cox-6B, cpf-2, cpn-3, cpt-2, crh-1, crt-1, ctf-4, cwc-15, cyc-1,
cyc-2.1, cyn-1, cyn-10, cyn-3, cyn-4, dagl-2, dbt-1, ddp-1, dhhc-4, dhs-1, dld-1, dnj-11, dnj-13, dnj-19, dnj-28, dnj-9, dnsn-1, dot-1.1, dpm-3, drr-2, eef-1A.1, eef-1B.1, eef-1G, eel-1, efl-1,
egg-5, egl-30, eif-3.B, eif-3.C, ekl-4, ekl-6, elpc-2, emb-1, epg-7, epg-9, exoc-7, exos-9, fbxa-90, fbxb-58, fbxb-85, fipr-17, frg-1, fust-1, gfm-1, glo-4, gly-5, gly-9, gmps-1, gna-1, haf-3,
hcp-6, hda-11, hda-6, hex-3, hpo-9, hpr-17, hpr-9, hrpu-2, hsp-110, hsp-3, hsp-60, hsr-9, hst-2, htz-1, hxk-2, hyls-1, icd-2, ifet-1, iff-2, ify-1, ima-2, imb-3, ints-4, jmjd-4, kel-3,
knl-3, larp-1, lcmt-1, ldp-1, let-630, lig-4, lin-53, lin-54, lin-9, lmtr-3, lron-10, malt-1, mdt-19, mek-5, mekk-3, metl-1, mev-1, mib-1, mig-5, misc-1, mog-3, mog-4, mppb-1, mrck-1, mre-11,
mrpl-18, mrpl-28, mrpl-45, mrpl-55, mrps-28, mrps-35, mrt-2, mtm-3, nasp-2, ndk-1, nhr-47, nol-56, nol-58, nra-2, nrde-2, nspc-17, ntl-11, osgl-1, pabp-2, pafo-1, pcn-1, pde-12, pdhk-2, pdi-3, pdi-6,
perm-3, pfd-1, pfd-4, pfd-5, pfd-6, phm-2, pinn-1, pole-1, polh-1, pph-4.1, ppk-3, ppm-1.A, ppm-1.G, pqn-59, prp-19, puf-9, ran-5, rbc-2, rbd-1, rbg-3, rbm-25, rde-2, rde-8, rfc-4, rict-1,
rom-4, rpb-11, rpl-12, rpl-15, rpl-18A, rpl-22, rpl-23, rpl-23A.2, rpl-24, rpl-29, rpl-3, rpl-35, rpl-36, rpl-37A, rpl-7A, rpn-3, rps-10, rps-12, rps-14, rps-15, rps-15A, rps-19, rps-20, rps-23, rps-3A,
rps-4, rpsa-1, rsl-24D1, rsp-1, rsp-2, ruvb-2, sar-1, scc-2, sco-1, sec-15, sec-24.1, sec-61.B, sec-61.G, serp-1.1, set-16, set-2, set-21, set-4, simr-1, ska-1, ska-3, slrp-1, smc-3, smgl-2, smr-1,
smu-1, smu-2, spcs-3, sqd-1, srh-16, srpa-68, sti-1, supr-1, swp-1, sws-1, swsn-3, swsn-6, taf-12, taf-4, taf-7.2, tag-124, tag-65, tasp-1, tatn-1, thoc-5, thoc-7, timm-17B.1, timm-23, tomm-20, trap-3,
ttc-7, tufm-2, ubc-3, ubq-2, ubql-1, ubxn-2, ucr-2.2, ufd-3, usp-39, vig-1, vps-4, wapl-1, wdr-46, wdr-5.3, wee-1.3, wip-1, wwp-1, zip-4, ztf-7, zwl-1
